# monounsaturated fatty acid biosynthetic process

Organism: Mus musculus
Source: Gene Ontology annotations
Aspect: biological process
Evidence codes: IBA biological aspect of ancestor; IDA direct assay; IGI genetic interaction; IMP mutant phenotype

The chemical reactions and pathways resulting in the formation of monounsaturated fatty acid.

Genes annotated directly (4):
- Scd2 (stearoyl-Coenzyme A desaturase 2): acts upstream of or within, IDA PMID:16443825 | involved in, IBA
- Scd4 (stearoyl-coenzyme A desaturase 4): acts upstream of or within, IDA PMID:16443825 | involved in, IDA PMID:12815040; IBA
- Scd3 (stearoyl-coenzyme A desaturase 3): acts upstream of or within, IDA PMID:16443825; IGI with SGD:S000003023 PMID:16443825 | involved in, IBA
- Scd1 (stearoyl-Coenzyme A desaturase 1): acts upstream of or within, IDA PMID:16443825; IGI with SGD:S000003023 PMID:16443825 | involved in, IMP PMID:10899171; IMP PMID:26098370; IBA

Identifier: GO:1903966
Synonyms: monounsaturated fatty acid anabolism; monounsaturated fatty acid biosynthesis; monounsaturated fatty acid formation; monounsaturated fatty acid synthesis
Parent terms: is a fatty acid biosynthetic process
